Gngt1
Mus musculus, miEAA, miRTarBase mature

microRNAs (13):
mmu-miR-1199-5p, mmu-miR-298-5p, mmu-miR-5135, mmu-miR-876-5p, mmu-miR-466o-3p, mmu-miR-709, mmu-miR-1195, mmu-miR-363-5p, mmu-miR-3082-5p, mmu-miR-466m-3p, mmu-miR-759, mmu-miR-3089-5p, mmu-miR-139-5p
